# trichotillomania

Organism: Rattus norvegicus
Source: Rat Genome Database disease ontology annotations
Evidence codes: ISO sequence orthology; ISS sequence or structural similarity

An impulse control disorder that involves the uncontrollable plucking of ones hair.

Genes annotated directly (7):
- Cpap (centrosome assembly and centriole elongation protein): ISO from ClinVar PMID:15793586
- Hoxb8 (homeo box B8): ISO from CTD PMID:11779477; ISS from MouseDO
- Mto1 (mitochondrial tRNA translation optimization 1): ISO from ClinVar PMID:22608499
- Pcdh19 (protocadherin 19): ISO from ClinVar
- Prss12 (serine protease 12): ISO from ClinVar PMID:25741868
- Ptch1 (patched 1): ISO from ClinVar PMID:25637381
- Slitrk1 (SLIT and NTRK-like family, member 1): ISO from CTD; ISO from OMIM; ISO from ClinVar PMID:25741868

Identifier: DOID:0050587
Synonyms: trichotillomanias; TTM
Parent terms: is a impulse control disorder
